Compounds and their targets, Probes & Drugs
Organism: Homo sapiens

PD233163: NPC1 (biochemical pActivity 5.55); RAB9A (biochemical pActivity 5.4); AMPC (biochemical pActivity 4.05)
WAY-249107: NPC1 (biochemical pActivity 5.55); RAB9A (biochemical pActivity 5.5)
GI-558807: NPC1 (biochemical pActivity 5.55); RAB9A (biochemical pActivity 5.8)
Nodakenetin: NPC1 (biochemical pActivity 5.6)
WAY-380449: NPC1 (biochemical pActivity 5.6); RAB9A (biochemical pActivity 5.5); SMN1 (biochemical pActivity 4.75)
WAY-349828: NPC1 (biochemical pActivity 5.65); RAB9A (biochemical pActivity 5.45); CAWG_05553 (cellular pActivity 5.63)
PD230402: NPC1 (biochemical pActivity 5.7); ATM (biochemical pActivity 6.2); RAB9A (biochemical pActivity 5.75)
M9831: NPC1 (biochemical pActivity 5.85); RAB9A (biochemical pActivity 5.55); SMN1 (biochemical pActivity 4.95)
PD233143: NPC1 (biochemical pActivity 5.9); LMNA (biochemical pActivity 7.1)
IS1: NPC1 (biochemical pActivity 5.9); PROKR1 (agonist; biochemical pActivity 5.6)
PD230220: NPC1 (biochemical pActivity 5.9); RORC (biochemical pActivity 5.7); RAB9A (biochemical pActivity 6.2)
PD229980: NPC1 (biochemical pActivity 6.05); GAA (biochemical pActivity 4.95)
PD231937: NPC1 (biochemical pActivity 6.1)
PD228707: NPC1 (biochemical pActivity 6.1); RAB9A (biochemical pActivity 6.3)
PD233922: NPC1 (biochemical pActivity 6.15); RAB9A (biochemical pActivity 6.25); RORC (biochemical pActivity 5.5)
PD231642: NPC1 (biochemical pActivity 6.2); RAB9A (biochemical pActivity 6.3)
PD228328: NPC1 (biochemical pActivity 6.2); RAB9A (biochemical pActivity 6.35)
PD233069: NPC1 (biochemical pActivity 6.2); RORC (biochemical pActivity 8.15); RAB9A (biochemical pActivity 6.35)
PD226667: NPC1 (biochemical pActivity 6.25); SMN1 (biochemical pActivity 5.15); RAB9A (biochemical pActivity 6.2)
PD233959: NPC1 (biochemical pActivity 6.3); RORC (biochemical pActivity 4.97); RAB9A (biochemical pActivity 6.5)
PD228567: NPC1 (biochemical pActivity 6.35); RAB9A (biochemical pActivity 5.85); RORC (biochemical pActivity 6.15)
N-(4-methoxyphenyl)-4-methylbenzamide: NPC1 (biochemical pActivity 6.4); RORC (biochemical pActivity 4.85); RAB9A (biochemical pActivity 6.35)
Ezetimibe-glucuronide: NPC1L1 (biochemical pActivity 7.52)
PD018425: NPC1L1 (cellular pActivity 5.06); RORA (cellular pActivity 7.92)
PD167312: NPC1L1 (cellular pActivity 5.47)
PD020294: NPC1L1 (cellular pActivity 5.77)
CHOLESTAN-3beta,5alpha,6beta-TRIOL: NPC1L1 (cellular pActivity 5.77)
PD088791: NPC1L1 (cellular pActivity 5.82)
PD134331: NPEPPS (biochemical pActivity 8.14); ANPEP (biochemical pActivity 6.38)
PAQ-22: NPEPPS (cellular pActivity 5.42)
ANTAQ: NPEPPS (inhibitor; biochemical pActivity 5.54; cellular pActivity 5.54)
RFRP 3 (human): NPFFR1 (biochemical pActivity 7.8; cellular pActivity 8.77); NPFFR2 (cellular pActivity 8.77)
trifluoroacetic acid: NPFFR1 (biochemical pActivity 9.0); NPFFR2 (biochemical pActivity 7.43)
NPFF: NPFFR2 (agonist; biochemical pActivity 7.48; cellular pActivity 7.95); OPRD1 (cellular pActivity 6.92); NPFFR1 (agonist; biochemical pActivity 8.95; cellular pActivity 6.8)
Y-RFRP-3: NPFFR2 (agonist; biochemical pActivity 8.0); NPFFR1 (agonist; biochemical pActivity 9.4)
PD050842: NPFFR2 (agonist; biochemical pActivity 9.1); NPFFR1 (agonist; biochemical pActivity 8.55)
[3H]EYF: NPFFR2 (agonist; biochemical pActivity 9.75; cellular pActivity 9.27)
NPFF1-R antagonist 1: NPFFR2 (antagonist; biochemical pActivity 5.49); NPFFR1 (antagonist; biochemical pActivity 6.68)
BIBP3226: NPFFR2 (antagonist; biochemical pActivity 6.5; cellular pActivity 6.63); NPFFR1 (antagonist; biochemical pActivity 7.4; cellular pActivity 7.75); NPY1R (antagonist; biochemical pActivity 8.72; cellular pActivity 8.34)
compound 16a [PMID: 38522114]: NPFFR2 (antagonist; biochemical pActivity 7.57); NPFFR1 (antagonist)
